# cadherin binding (GO:0045296) (part 1 of 2)

Organism: Homo sapiens
Source: miEAA, GO Annotations indirect mature

microRNAs (2214):
hsa-miR-146b-5p hsa-miR-6785-5p hsa-miR-203b-5p hsa-miR-103b hsa-miR-548x-5p hsa-miR-549a-3p hsa-miR-4278 hsa-miR-584-5p hsa-miR-6758-5p hsa-miR-556-5p hsa-miR-4321 hsa-miR-4314 hsa-miR-32-5p hsa-miR-1302 hsa-miR-4753-5p hsa-miR-641 hsa-miR-377-3p hsa-miR-4438 hsa-miR-6845-5p hsa-miR-6506-5p hsa-miR-193a-3p hsa-miR-3163 hsa-miR-6778-5p hsa-miR-6843-3p hsa-miR-548aw
hsa-miR-5579-5p hsa-miR-3165 hsa-miR-548as-3p hsa-miR-4757-5p hsa-miR-6837-5p hsa-miR-6757-5p hsa-miR-6771-3p hsa-miR-548c-3p hsa-miR-215-5p hsa-miR-4753-3p hsa-miR-4458 hsa-miR-3927-3p hsa-miR-3907 hsa-miR-3667-3p hsa-miR-524-5p hsa-miR-6762-5p hsa-miR-384 hsa-miR-4460 hsa-miR-3691-3p hsa-miR-4756-5p hsa-miR-1305 hsa-miR-6840-3p hsa-miR-3941 hsa-miR-4454 hsa-miR-6835-3p
hsa-miR-367-3p hsa-miR-7109-5p hsa-miR-6734-3p hsa-miR-548y hsa-miR-1323 hsa-miR-4703-5p hsa-miR-323a-3p hsa-miR-1245b-3p hsa-miR-597-5p hsa-miR-3185 hsa-miR-296-5p hsa-miR-921 hsa-miR-1180-5p hsa-miR-4433b-3p hsa-miR-4677-3p hsa-miR-378h hsa-miR-6881-5p hsa-miR-448 hsa-miR-4789-3p hsa-miR-4685-5p hsa-miR-3935 hsa-miR-4641 hsa-miR-5587-5p hsa-miR-30c-1-3p hsa-miR-1-3p
hsa-miR-6846-3p hsa-miR-4520-2-3p hsa-miR-6508-5p hsa-miR-8485 hsa-miR-222-5p hsa-miR-4708-3p hsa-miR-4287 hsa-miR-4656 hsa-miR-5692a hsa-miR-4648 hsa-miR-6813-5p hsa-miR-4734 hsa-miR-6865-3p hsa-miR-607 hsa-miR-3177-3p hsa-miR-766-3p hsa-miR-4646-5p hsa-miR-7113-3p hsa-miR-6514-5p hsa-miR-6877-3p hsa-miR-4500 hsa-miR-5571-5p hsa-miR-485-3p hsa-miR-6865-5p hsa-miR-4251
hsa-miR-504-5p hsa-miR-4289 hsa-miR-4710 hsa-miR-1269b hsa-miR-586 hsa-miR-3663-3p hsa-miR-1277-5p hsa-miR-4267 hsa-miR-4703-3p hsa-miR-3187-3p hsa-miR-181b-5p hsa-miR-609 hsa-miR-194-5p hsa-miR-518a-5p hsa-miR-6807-3p hsa-miR-3192-3p hsa-miR-636 hsa-miR-365b-5p hsa-miR-105-5p hsa-miR-6758-3p hsa-miR-28-3p hsa-miR-5195-5p hsa-miR-3714 hsa-miR-6765-5p hsa-miR-4485-5p
hsa-miR-371a-5p hsa-miR-4779 hsa-miR-208b-3p hsa-miR-1228-3p hsa-miR-128-3p hsa-miR-302f hsa-miR-766-5p hsa-miR-7109-3p hsa-miR-675-5p hsa-miR-758-5p hsa-miR-1229-3p hsa-miR-3161 hsa-miR-4667-5p hsa-miR-95-3p hsa-miR-203a-3p hsa-miR-6811-5p hsa-miR-4318 hsa-miR-376c-5p hsa-miR-4755-3p hsa-miR-6792-3p hsa-miR-302e hsa-miR-140-5p hsa-miR-548bb-5p hsa-miR-513b-3p hsa-miR-1304-5p
hsa-miR-6081 hsa-miR-4530 hsa-miR-521 hsa-miR-520d-3p hsa-miR-211-5p hsa-miR-764 hsa-miR-483-3p hsa-miR-4525 hsa-miR-5693 hsa-miR-432-5p hsa-miR-3127-5p hsa-miR-1245b-5p hsa-miR-339-5p hsa-miR-3150a-3p hsa-miR-190a-3p hsa-miR-449b-3p hsa-miR-495-3p hsa-miR-216a-3p hsa-miR-6089 hsa-miR-4693-3p hsa-miR-223-5p hsa-miR-934 hsa-miR-6806-5p hsa-miR-1257 hsa-miR-4258
hsa-miR-606 hsa-miR-335-5p hsa-miR-548aa hsa-miR-513c-5p hsa-miR-6820-5p hsa-miR-106b-3p hsa-miR-6838-3p hsa-miR-138-1-3p hsa-miR-4789-5p hsa-miR-507 hsa-miR-5088-3p hsa-miR-3191-3p hsa-miR-1304-3p hsa-miR-152-5p hsa-miR-25-3p hsa-miR-186-5p hsa-miR-500a-3p hsa-miR-3126-3p hsa-miR-642a-5p hsa-miR-1292-3p hsa-miR-203a-5p hsa-miR-4322 hsa-miR-6854-5p hsa-miR-4439 hsa-miR-218-5p
hsa-miR-670-5p hsa-miR-4720-5p hsa-miR-1266-5p hsa-miR-6729-3p hsa-miR-548ap-3p hsa-miR-4692 hsa-miR-1260a hsa-miR-548i hsa-miR-4713-5p hsa-miR-519e-3p hsa-miR-4511 hsa-miR-548av-5p hsa-miR-3664-3p hsa-miR-4290 hsa-miR-6867-3p hsa-miR-372-3p hsa-miR-376a-3p hsa-miR-1179 hsa-miR-29a-3p hsa-miR-4304 hsa-miR-410-3p hsa-miR-199a-5p hsa-miR-6510-3p hsa-miR-8066 hsa-miR-1251-5p
hsa-miR-4649-3p hsa-miR-6874-5p hsa-miR-6779-3p hsa-miR-4279 hsa-miR-3127-3p hsa-miR-4717-3p hsa-miR-1915-5p hsa-miR-15a-3p hsa-miR-4728-5p hsa-miR-30d-5p hsa-miR-5589-3p hsa-miR-6871-3p hsa-miR-133b hsa-miR-3180 hsa-miR-4502 hsa-miR-4742-5p hsa-miR-5089-5p hsa-miR-9500 hsa-miR-6783-3p hsa-miR-3606-3p hsa-miR-6891-5p hsa-miR-6861-3p hsa-miR-659-3p hsa-miR-143-3p hsa-miR-4741
hsa-miR-590-3p hsa-miR-129-5p hsa-miR-148b-5p hsa-miR-5589-5p hsa-miR-3065-5p hsa-miR-6504-3p hsa-miR-26a-1-3p hsa-miR-5094 hsa-miR-145-5p hsa-miR-4296 hsa-miR-8056 hsa-let-7b-5p hsa-miR-6878-5p hsa-miR-205-3p hsa-miR-6832-3p hsa-miR-1285-3p hsa-miR-5706 hsa-miR-26b-5p hsa-miR-412-3p hsa-miR-3192-5p hsa-miR-6776-5p hsa-miR-6765-3p hsa-miR-1910-3p hsa-miR-4268 hsa-miR-653-3p
hsa-miR-892c-3p hsa-miR-5581-5p hsa-miR-449c-5p hsa-miR-6500-5p hsa-miR-197-5p hsa-miR-3167 hsa-miR-4709-3p hsa-miR-2115-5p hsa-miR-6085 hsa-miR-3155b hsa-miR-4758-5p hsa-miR-378c hsa-miR-138-5p hsa-miR-3677-3p hsa-miR-139-5p hsa-miR-3620-3p hsa-miR-4501 hsa-miR-4772-3p hsa-miR-6868-3p hsa-miR-5000-3p hsa-miR-5002-3p hsa-miR-1185-5p hsa-miR-4680-5p hsa-miR-487b-5p hsa-miR-1184
hsa-miR-6513-3p hsa-miR-6822-3p hsa-miR-582-5p hsa-miR-4790-3p hsa-miR-454-3p hsa-miR-5692c hsa-miR-4769-3p hsa-miR-4647 hsa-miR-519b-5p hsa-miR-31-3p hsa-miR-548ae-3p hsa-miR-4537 hsa-miR-633 hsa-miR-7111-5p hsa-miR-3660 hsa-miR-7844-5p hsa-miR-3620-5p hsa-miR-5196-5p hsa-miR-501-3p hsa-miR-4662a-5p hsa-miR-6856-5p hsa-miR-30b-5p hsa-miR-4437 hsa-miR-3121-5p hsa-miR-1470
hsa-miR-6875-5p hsa-miR-6844 hsa-miR-551b-3p hsa-miR-6739-3p hsa-miR-548an hsa-miR-3914 hsa-miR-200c-5p hsa-miR-4681 hsa-miR-371a-3p hsa-miR-4636 hsa-miR-1301-5p hsa-miR-527 hsa-miR-3916 hsa-miR-6502-3p hsa-miR-3913-3p hsa-miR-4462 hsa-miR-6836-5p hsa-miR-6782-5p hsa-miR-202-3p hsa-miR-4716-3p hsa-miR-20a-5p hsa-miR-3129-5p hsa-miR-130a-5p hsa-miR-6876-3p hsa-miR-8054
hsa-miR-1234-3p hsa-miR-6887-3p hsa-miR-4486 hsa-miR-18b-5p hsa-miR-559 hsa-miR-3117-5p hsa-miR-3686 hsa-miR-629-5p hsa-miR-424-5p hsa-miR-3654 hsa-miR-1273h-5p hsa-miR-4426 hsa-miR-27a-3p hsa-miR-3972 hsa-miR-624-3p hsa-miR-450b-3p hsa-miR-6767-3p hsa-miR-4704-5p hsa-miR-5187-5p hsa-miR-4731-3p hsa-miR-3689e hsa-miR-6755-3p hsa-miR-2681-3p hsa-miR-550b-2-5p hsa-miR-3617-5p
hsa-miR-624-5p hsa-miR-5586-3p hsa-miR-20a-3p hsa-miR-4689 hsa-miR-1193 hsa-miR-378e hsa-miR-8057 hsa-miR-5003-5p hsa-miR-147a hsa-miR-383-3p hsa-miR-4640-3p hsa-miR-486-3p hsa-miR-4633-3p hsa-miR-1827 hsa-miR-10a-3p hsa-miR-7843-3p hsa-miR-500b-5p hsa-miR-30e-3p hsa-miR-548ab hsa-miR-185-5p hsa-miR-4451 hsa-miR-5739 hsa-miR-1908-5p hsa-miR-3170 hsa-miR-6799-5p
hsa-miR-5089-3p hsa-miR-6736-3p hsa-miR-6821-5p hsa-miR-708-5p hsa-miR-4457 hsa-miR-450a-1-3p hsa-miR-224-3p hsa-miR-6131 hsa-miR-5591-5p hsa-miR-558 hsa-miR-4777-5p hsa-miR-6735-5p hsa-miR-98-3p hsa-miR-3120-3p hsa-miR-597-3p hsa-miR-409-3p hsa-miR-95-5p hsa-miR-627-5p hsa-miR-8089 hsa-miR-1253 hsa-miR-492 hsa-miR-491-3p hsa-miR-4645-3p hsa-miR-3934-3p hsa-miR-5590-5p
hsa-miR-616-5p hsa-miR-4695-5p hsa-miR-6757-3p hsa-miR-7113-5p hsa-miR-4781-5p hsa-miR-603 hsa-miR-363-3p hsa-let-7f-5p hsa-miR-6773-3p hsa-miR-1225-3p hsa-miR-6502-5p hsa-miR-4740-5p hsa-miR-7152-5p hsa-miR-4657 hsa-miR-4715-5p hsa-miR-670-3p hsa-miR-3678-3p hsa-miR-4536-5p hsa-miR-4731-5p hsa-miR-4323 hsa-miR-302c-3p hsa-miR-338-5p hsa-miR-10a-5p hsa-miR-4658 hsa-miR-519a-5p
hsa-miR-4281 hsa-miR-5682 hsa-miR-3189-3p hsa-miR-197-3p hsa-miR-3910 hsa-miR-182-3p hsa-miR-2861 hsa-miR-219a-1-3p hsa-miR-1287-3p hsa-miR-4740-3p hsa-miR-376a-2-5p hsa-miR-3124-3p hsa-miR-625-5p hsa-miR-221-3p hsa-miR-892a hsa-miR-143-5p hsa-miR-4707-3p hsa-miR-4534 hsa-miR-2117 hsa-miR-202-5p hsa-miR-1237-3p hsa-miR-429 hsa-miR-370-5p hsa-miR-4269 hsa-miR-34b-3p
hsa-miR-504-3p hsa-miR-802 hsa-miR-8076 hsa-miR-4671-3p hsa-miR-6124 hsa-miR-7107-5p hsa-miR-6814-5p hsa-miR-550a-3p hsa-miR-3605-5p hsa-miR-5011-5p hsa-miR-6077 hsa-miR-4513 hsa-miR-449b-5p hsa-miR-125a-3p hsa-miR-4650-5p hsa-miR-127-5p hsa-miR-519e-5p hsa-miR-574-5p hsa-miR-214-5p hsa-miR-5010-3p hsa-miR-578 hsa-miR-548s hsa-miR-4672 hsa-miR-1273h-3p hsa-miR-4649-5p
hsa-miR-6817-3p hsa-miR-152-3p hsa-miR-7106-5p hsa-miR-548o-5p hsa-miR-298 hsa-miR-676-3p hsa-miR-548ag hsa-miR-3667-5p hsa-miR-4701-5p hsa-miR-1976 hsa-miR-4488 hsa-miR-3159 hsa-miR-4659a-5p hsa-miR-8067 hsa-miR-4653-5p hsa-miR-5001-5p hsa-miR-6772-5p hsa-miR-7114-3p hsa-miR-181a-5p hsa-miR-371b-3p hsa-miR-888-3p hsa-miR-499b-5p hsa-miR-4418 hsa-miR-4308 hsa-miR-4766-3p
hsa-miR-4762-5p hsa-miR-9-3p hsa-miR-4432 hsa-miR-383-5p hsa-miR-323a-5p hsa-miR-301b-3p hsa-miR-370-3p hsa-miR-198 hsa-miR-6842-3p hsa-miR-6737-5p hsa-miR-1321 hsa-miR-596 hsa-miR-346 hsa-miR-8071 hsa-miR-553 hsa-miR-520d-5p hsa-miR-651-3p hsa-miR-548aj-3p hsa-miR-450b-5p hsa-miR-200a-3p hsa-miR-580-5p hsa-miR-4764-3p hsa-miR-4524a-3p hsa-let-7c-5p hsa-miR-610
hsa-miR-6893-5p hsa-miR-5584-5p hsa-miR-148a-5p hsa-miR-620 hsa-miR-514a-5p hsa-miR-196a-5p hsa-miR-4777-3p hsa-miR-4650-3p hsa-miR-208b-5p hsa-miR-4274 hsa-miR-5100 hsa-miR-3178 hsa-miR-3180-5p hsa-miR-8068 hsa-miR-222-3p hsa-miR-551a hsa-miR-513a-3p hsa-miR-145-3p hsa-miR-671-3p hsa-miR-378f hsa-miR-489-5p hsa-miR-5009-5p hsa-miR-4686 hsa-miR-2276-3p hsa-miR-5704
hsa-miR-3936 hsa-miR-4266 hsa-miR-576-5p hsa-miR-541-3p hsa-miR-631 hsa-miR-4466 hsa-miR-345-5p hsa-miR-500a-5p hsa-miR-200b-5p hsa-miR-548j-3p hsa-miR-297 hsa-miR-3150b-3p hsa-miR-4517 hsa-miR-543 hsa-miR-421 hsa-miR-3688-3p hsa-miR-4761-3p hsa-miR-4773 hsa-miR-195-5p hsa-miR-655-5p hsa-miR-5683 hsa-miR-4450 hsa-miR-26a-5p hsa-miR-3975 hsa-miR-1293
hsa-miR-3937 hsa-miR-4430 hsa-miR-645 hsa-miR-612 hsa-miR-6827-3p hsa-miR-6746-5p hsa-miR-4770 hsa-miR-4637 hsa-miR-212-5p hsa-miR-520a-3p hsa-miR-4292 hsa-miR-517c-3p hsa-miR-561-3p hsa-miR-6511b-5p hsa-miR-6777-3p hsa-miR-6895-3p hsa-miR-600 hsa-miR-6829-5p hsa-miR-132-5p hsa-miR-6864-5p hsa-miR-1263 hsa-miR-194-3p hsa-miR-2052 hsa-miR-4306 hsa-miR-503-5p
hsa-miR-1182 hsa-miR-122-5p hsa-miR-7-2-3p hsa-miR-920 hsa-miR-324-5p hsa-miR-4448 hsa-miR-508-3p hsa-miR-28-5p hsa-miR-4767 hsa-miR-6134 hsa-miR-374a-3p hsa-miR-619-3p hsa-miR-4481 hsa-miR-5194 hsa-miR-889-3p hsa-miR-5694 hsa-miR-214-3p hsa-miR-196a-3p hsa-miR-4714-3p hsa-miR-4728-3p hsa-miR-3186-5p hsa-miR-4468 hsa-miR-520b-3p hsa-miR-541-5p hsa-miR-513b-5p
hsa-miR-103a-2-5p hsa-miR-34a-3p hsa-miR-6855-3p hsa-miR-4725-5p hsa-miR-4796-3p hsa-miR-649 hsa-miR-1587 hsa-miR-5582-5p hsa-miR-6827-5p hsa-miR-877-5p hsa-miR-8061 hsa-miR-4747-5p hsa-miR-548ah-5p hsa-miR-300 hsa-miR-512-5p hsa-miR-149-5p hsa-miR-3142 hsa-miR-3606-5p hsa-miR-548ay-5p hsa-miR-4708-5p hsa-miR-4999-3p hsa-miR-3689a-3p hsa-miR-3064-5p hsa-miR-6859-5p hsa-miR-6786-5p
hsa-miR-4465 hsa-miR-18a-5p hsa-miR-4715-3p hsa-miR-6784-3p hsa-miR-548am-5p hsa-miR-363-5p hsa-miR-4428 hsa-miR-626 hsa-miR-342-3p hsa-miR-4495 hsa-miR-124-3p hsa-miR-651-5p hsa-miR-153-5p hsa-miR-4514 hsa-miR-5007-3p hsa-miR-6790-3p hsa-miR-3529-3p hsa-miR-4784 hsa-miR-617 hsa-miR-4312 hsa-miR-340-3p hsa-miR-6514-3p hsa-miR-4317 hsa-miR-548bb-3p hsa-miR-6848-3p
hsa-miR-3679-3p hsa-miR-502-3p hsa-miR-4793-5p hsa-miR-183-5p hsa-miR-4726-5p hsa-miR-5580-3p hsa-miR-3689b-3p hsa-miR-151a-5p hsa-miR-548j-5p hsa-miR-6831-5p hsa-miR-1272 hsa-miR-4635 hsa-miR-4795-5p hsa-miR-6512-5p hsa-miR-216a-5p hsa-miR-4524b-5p hsa-miR-629-3p hsa-miR-4490 hsa-miR-195-3p hsa-miR-569 hsa-miR-4455 hsa-miR-4655-3p hsa-miR-4479 hsa-miR-4427 hsa-miR-4762-3p
hsa-miR-1197 hsa-miR-122b-5p hsa-miR-3160-5p hsa-miR-4684-3p hsa-miR-16-2-3p hsa-miR-4662b hsa-miR-4700-5p hsa-miR-4745-3p hsa-miR-498-5p hsa-miR-4794 hsa-miR-20b-5p hsa-miR-548c-5p hsa-miR-6508-3p hsa-miR-17-5p hsa-miR-134-3p hsa-miR-4538 hsa-miR-760 hsa-miR-6893-3p hsa-miR-6716-5p hsa-miR-302a-5p hsa-miR-376b-3p hsa-miR-6877-5p hsa-miR-4735-3p hsa-miR-539-5p hsa-miR-650
hsa-miR-6830-5p hsa-miR-193b-5p hsa-miR-6509-5p hsa-miR-3133 hsa-miR-6734-5p hsa-miR-452-3p hsa-miR-125b-2-3p hsa-miR-5696 hsa-miR-184 hsa-miR-204-5p hsa-miR-6855-5p hsa-miR-6812-5p hsa-miR-630 hsa-miR-181d-5p hsa-miR-186-3p hsa-miR-5697 hsa-miR-3613-5p hsa-miR-1255a hsa-miR-25-5p hsa-miR-4282 hsa-miR-4786-3p hsa-miR-196b-5p hsa-miR-668-3p hsa-miR-3065-3p hsa-miR-3657
hsa-miR-19a-3p hsa-miR-2116-3p hsa-miR-545-5p hsa-miR-6882-3p hsa-miR-6829-3p hsa-miR-7112-5p hsa-miR-4632-5p hsa-miR-644a hsa-miR-98-5p hsa-miR-7850-5p hsa-miR-4309 hsa-miR-373-3p hsa-miR-6842-5p hsa-miR-3148 hsa-miR-210-5p hsa-miR-6069 hsa-miR-6828-5p hsa-miR-6845-3p hsa-miR-3691-5p hsa-miR-6888-3p hsa-miR-7-5p hsa-miR-3529-5p hsa-miR-5189-3p hsa-miR-7854-3p hsa-miR-632
hsa-miR-340-5p hsa-miR-5687 hsa-miR-6127 hsa-miR-122-3p hsa-miR-4682 hsa-miR-129-1-3p hsa-miR-200a-5p hsa-miR-3680-3p hsa-miR-4719 hsa-miR-6731-5p hsa-miR-3134 hsa-miR-5006-3p hsa-miR-4667-3p hsa-miR-4782-3p hsa-miR-519d-3p hsa-miR-31-5p hsa-miR-4799-3p hsa-miR-378a-3p hsa-miR-17-3p hsa-miR-6752-5p hsa-miR-187-5p hsa-miR-4693-5p hsa-miR-2355-5p hsa-miR-374a-5p hsa-miR-6852-5p
hsa-miR-4749-5p hsa-miR-1277-3p hsa-miR-6726-5p hsa-miR-1296-5p hsa-miR-7161-3p hsa-miR-7847-3p hsa-miR-30a-3p hsa-miR-6800-3p hsa-miR-378i hsa-miR-212-3p hsa-miR-6864-3p hsa-miR-3119 hsa-miR-7110-3p hsa-miR-3928-5p hsa-miR-4709-5p hsa-miR-4445-3p hsa-miR-1261 hsa-miR-1248 hsa-miR-26a-2-3p hsa-miR-200c-3p hsa-miR-924 hsa-miR-3202 hsa-miR-4425 hsa-miR-199b-3p hsa-miR-874-5p
hsa-miR-4711-3p hsa-miR-548am-3p hsa-miR-6810-5p hsa-miR-92a-1-5p hsa-miR-33a-5p hsa-miR-3188 hsa-miR-19a-5p hsa-miR-3177-5p hsa-miR-3164 hsa-miR-6787-5p hsa-miR-744-3p hsa-miR-3200-5p hsa-miR-26b-3p hsa-miR-608 hsa-miR-495-5p hsa-miR-4671-5p hsa-miR-3663-5p hsa-miR-1910-5p hsa-miR-513c-3p hsa-miR-29b-2-5p hsa-miR-7152-3p hsa-miR-516b-3p hsa-miR-3664-5p hsa-miR-580-3p hsa-miR-34b-5p
hsa-miR-515-3p hsa-miR-623 hsa-miR-3692-3p hsa-miR-4755-5p hsa-miR-491-5p hsa-miR-5698 hsa-miR-423-5p hsa-miR-508-5p hsa-miR-126-3p hsa-miR-6880-5p hsa-miR-142-5p hsa-miR-548g-3p hsa-miR-4730 hsa-miR-433-5p hsa-miR-1298-3p hsa-miR-548z hsa-miR-643 hsa-miR-27b-5p hsa-miR-873-5p hsa-miR-6718-5p hsa-miR-3672 hsa-miR-4492 hsa-miR-302b-5p hsa-miR-32-3p hsa-miR-5584-3p
hsa-miR-4423-5p hsa-miR-135a-3p hsa-miR-6870-3p hsa-miR-561-5p hsa-miR-4316 hsa-miR-2114-5p hsa-miR-711 hsa-miR-6791-5p hsa-miR-584-3p hsa-miR-188-3p hsa-miR-488-3p hsa-miR-4271 hsa-miR-4638-3p hsa-miR-218-2-3p hsa-miR-5196-3p hsa-miR-6769a-3p hsa-miR-3615 hsa-miR-4776-5p hsa-miR-4539 hsa-miR-99b-5p hsa-miR-34a-5p hsa-miR-6730-3p hsa-miR-452-5p hsa-miR-4487 hsa-miR-210-3p
hsa-miR-1972 hsa-miR-6858-3p hsa-miR-4725-3p hsa-miR-939-3p hsa-miR-4480 hsa-miR-147b-3p hsa-miR-548au-3p hsa-miR-4737 hsa-miR-581 hsa-miR-4802-5p hsa-miR-6738-3p hsa-miR-517a-3p hsa-miR-3922-3p hsa-miR-3154 hsa-miR-376b-5p hsa-miR-10b-3p hsa-miR-891b hsa-miR-6838-5p hsa-miR-224-5p hsa-miR-8080 hsa-miR-6802-5p hsa-miR-548ao-5p hsa-miR-4732-3p hsa-miR-182-5p hsa-miR-328-5p
hsa-miR-8058 hsa-miR-548az-3p hsa-miR-490-5p hsa-miR-891a-3p hsa-miR-3136-5p hsa-miR-1205 hsa-miR-1245a hsa-miR-3141 hsa-miR-4277 hsa-miR-938 hsa-miR-6774-3p hsa-miR-191-5p hsa-miR-3681-3p hsa-miR-6888-5p hsa-miR-3918 hsa-miR-4284 hsa-miR-6768-3p hsa-miR-613 hsa-miR-3158-5p hsa-miR-4684-5p hsa-miR-6759-5p hsa-miR-628-5p hsa-miR-548b-5p hsa-miR-548t-5p hsa-miR-4748
hsa-miR-548av-3p hsa-miR-6817-5p hsa-miR-4724-5p hsa-miR-5586-5p hsa-miR-3183 hsa-miR-4307 hsa-miR-3132 hsa-miR-1233-5p hsa-miR-107 hsa-miR-6869-5p hsa-miR-6802-3p hsa-miR-7111-3p hsa-miR-6080 hsa-miR-6801-5p hsa-miR-378j hsa-miR-6868-5p hsa-miR-6808-5p hsa-miR-4724-3p hsa-miR-619-5p hsa-miR-890 hsa-miR-24-1-5p hsa-miR-4736 hsa-miR-589-3p hsa-miR-99a-3p hsa-miR-1909-3p
hsa-miR-6825-5p hsa-miR-19b-2-5p hsa-miR-1307-3p hsa-miR-6780b-3p hsa-miR-6741-3p hsa-miR-615-3p hsa-miR-511-3p hsa-miR-1914-5p hsa-miR-2467-5p hsa-miR-627-3p hsa-miR-3074-5p hsa-miR-208a-5p hsa-miR-3652 hsa-miR-605-3p hsa-miR-4310 hsa-miR-137-3p hsa-miR-193a-5p hsa-miR-135b-3p hsa-miR-1284 hsa-miR-6079 hsa-miR-4801 hsa-miR-5188 hsa-miR-6833-3p hsa-miR-4697-3p hsa-miR-6830-3p
hsa-miR-640 hsa-miR-4699-3p hsa-miR-6504-5p hsa-miR-1243 hsa-miR-129-2-3p hsa-miR-325 hsa-miR-19b-1-5p hsa-miR-6738-5p hsa-miR-140-3p hsa-miR-4507 hsa-miR-6857-3p hsa-miR-4747-3p hsa-miR-22-5p hsa-miR-1267 hsa-miR-3622b-5p hsa-miR-1251-3p hsa-miR-362-5p hsa-miR-6512-3p hsa-miR-7855-5p hsa-miR-6789-3p hsa-miR-379-5p hsa-miR-1180-3p hsa-miR-2110 hsa-miR-7852-3p hsa-let-7i-5p
hsa-miR-1915-3p hsa-miR-423-3p hsa-miR-106b-5p hsa-miR-6742-3p hsa-miR-7151-5p hsa-miR-648 hsa-miR-425-5p hsa-miR-3682-3p hsa-miR-6890-5p hsa-miR-4473 hsa-miR-548a-3p hsa-miR-199b-5p hsa-miR-376a-5p hsa-miR-1250-5p hsa-miR-1203 hsa-miR-4768-5p hsa-miR-4653-3p hsa-miR-302c-5p hsa-miR-380-3p hsa-miR-4443 hsa-miR-7112-3p hsa-miR-374c-3p hsa-miR-3622a-3p hsa-miR-562 hsa-miR-3614-3p
hsa-miR-3680-5p hsa-miR-548ak hsa-miR-520h hsa-miR-223-3p hsa-miR-513a-5p hsa-miR-7155-5p hsa-miR-496 hsa-miR-518d-5p hsa-miR-4253 hsa-miR-7849-3p hsa-miR-6733-5p hsa-miR-3612 hsa-miR-522-5p hsa-miR-548p hsa-miR-7703 hsa-miR-3140-3p hsa-miR-582-3p hsa-miR-27a-5p hsa-miR-6795-3p hsa-miR-4484 hsa-miR-6850-3p hsa-miR-6511a-3p hsa-miR-542-5p hsa-miR-6853-3p hsa-miR-4787-5p
hsa-miR-3929 hsa-miR-1288-3p hsa-miR-5010-5p hsa-miR-34c-3p hsa-miR-653-5p hsa-miR-4680-3p hsa-miR-133a-5p hsa-miR-6130 hsa-miR-5680 hsa-miR-3921 hsa-miR-548w hsa-miR-3179 hsa-miR-5787 hsa-miR-146a-3p hsa-miR-1913 hsa-miR-4752 hsa-miR-4771 hsa-miR-144-3p hsa-miR-6511b-3p hsa-miR-5583-3p hsa-miR-6086 hsa-miR-23a-5p hsa-miR-4476 hsa-miR-548x-3p hsa-miR-548ad-5p
